Organism: Canis lupus familiaris
Source: Gene Ontology annotations
Aspect: biological process
Evidence codes: IEA electronic annotation

Genes annotated directly (3):
- DHX36 (DEAH-box helicase 36): involved in, IEA
- TGFB2 (transforming growth factor beta 2): involved in, IEA
- TBX5 (T-box transcription factor 5): involved in, IEA

GO term: positive regulation of cardioblast differentiation
Any process that activates or increases the frequency, rate or extent of cardioblast differentiation, the process in which a relatively unspecialized mesodermal cell acquires the specialized structural and/or functional features of a cardioblast. A cardioblast is a cardiac precursor cell. It is a cell that has been committed to a cardiac fate, but will undergo more cell division rather than terminally differentiating.
Identifier: GO:0051891
Synonyms: up regulation of cardioblast differentiation; up-regulation of cardioblast differentiation; upregulation of cardioblast differentiation
Parent terms: is a regulation of cardioblast differentiation; is a positive regulation of cardiocyte differentiation; is a positive regulation of stem cell differentiation
Regulates: positively regulates cardioblast differentiation
